# Positive regulators of jak-stat signaling pathway (JAKSTAT-P)

Organism: Drosophila melanogaster
Source: FlyBase signaling pathways

Members (16):
Stat92E, CycE, jumu, Imp, lin-28, Cdk4, Cnot4, asrij, CycD, BRWD3, shg, Prx4, mask, drn, Cdk2, p115

Identifier: FBgg0000882
Parent terms: subgroup of Jak-stat signaling pathway (JAKSTAT)
